Organism: Homo sapiens
Source: Human Phenotype Ontology gene annotations

Genes with this phenotype in their diseases (25):
- STAT1 (signal transducer and activator of transcription 1): autoimmune enteropathy and endocrinopathy - susceptibility to chronic infections syndrome (OMIM:614162, 1/5)
- TNFSF15 (TNF superfamily member 15): Primary biliary cholangitis (ORPHA:186, frequent)
- HPGD (15-hydroxyprostaglandin dehydrogenase): Isolated nail clubbing (ORPHA:217059, occasional)
- IRF5 (interferon regulatory factor 5): Primary biliary cholangitis (ORPHA:186, frequent)
- CYBC1 (cytochrome b-245 chaperone 1): granulomatous disease, chronic, autosomal recessive, 5 (OMIM:618935, 1/8)
- SDR9C7 (short chain dehydrogenase/reductase family 9C member 7): ichthyosis, congenital, autosomal recessive 13 (OMIM:617574)
- MMEL1 (membrane metalloendopeptidase like 1): Primary biliary cholangitis (ORPHA:186, frequent)
- TRAF3IP2 (TRAF3 interacting protein 2): candidiasis, familial, 8 (OMIM:615527, 1/2)
- CARMIL2 (capping protein regulator and myosin 1 linker 2): severe combined immunodeficiency due to CARMIL2 deficiency (OMIM:618131, 1/6)
- IL12A (interleukin 12A): Primary biliary cholangitis (ORPHA:186, frequent)
- CLEC7A (C-type lectin domain containing 7A): Candidiasis, Familial, 4 (OMIM:613108)
- TNPO3 (transportin 3): Primary biliary cholangitis (ORPHA:186, frequent)
- PLCG2 (phospholipase C gamma 2): familial cold autoinflammatory syndrome 3 (OMIM:614468, 2/21)
- ALDH3A2 (aldehyde dehydrogenase 3 family member A2): Sjögren-Larsson syndrome (ORPHA:816, very rare)
- ATR (ATR checkpoint kinase): familial cutaneous telangiectasia and oropharyngeal predisposition cancer syndrome (OMIM:614564, 1/12)
- SPIB (Spi-B transcription factor): Primary biliary cholangitis (ORPHA:186, frequent)
- IRF4 (interferon regulatory factor 4): immunodeficiency 131 (OMIM:621097, 3/7)
- AIRE (autoimmune regulator): autoimmune polyendocrine syndrome type 1 (OMIM:240300, 3/17)
- DOCK8 (dedicator of cytokinesis 8): Combined immunodeficiency due to DOCK8 deficiency (ORPHA:217390, very frequent)
- KRT1 (keratin 1): KRT1-related diffuse nonepidermolytic keratoderma (ORPHA:530838, frequent)
- IL17RC (interleukin 17 receptor C): candidiasis, familial, 9 (OMIM:616445, 1/3)
- NFKB2 (nuclear factor kappa B subunit 2): immunodeficiency, common variable, 10 (OMIM:615577, 1/4)
- IL12RB1 (interleukin 12 receptor subunit beta 1): Primary biliary cholangitis (ORPHA:186, frequent)
- POU2AF1 (POU class 2 homeobox associating factor 1): Primary biliary cholangitis (ORPHA:186, frequent)
- CARD9 (caspase recruitment domain family member 9): predisposition to invasive fungal disease due to CARD9 deficiency (OMIM:212050, 20/20)

Phenotype: Unusual fungal nail infection
Increased susceptibility to fungal infection of the nail apparatus (onychomycosis), as manifested by recurrent or severe infection of the nail plate, nail bed, or nail matrix caused by fungal organisms. Causative agents include dermatophytes (Trichophyton species) and Candida species.
Identifier: HP:0012203
Synonyms: Onychomycosis; Unusual nail candidiasis; Unusual onychomycosis; Unusual tinea unguium
Parent terms: is a Unusual fungal skin infection; is a Unusual nail infection
